Organism: Xenopus tropicalis
Source: Alliance of Genome Resources disease annotations
Evidence codes: IEA electronic annotation

Associated genes (1):
- gjb3 (gap junction protein beta 3): implicated via orthology, IEA based on GJB3 (Hsa)

Disease: autosomal dominant nonsyndromic deafness 2B
An autosomal dominant nonsyndromic deafness that is characterized postlingual onset in the fourth decade of life with by high frequency progressive hearing loss and has material basis in mutation in the GJB3 gene on chromosome 1p34.3.
Identifier: DOID:0110559
Synonyms: autosomal dominant deafness 2B; AUTOSOMAL DOMINANT NONSYNDROMIC HEARING LOSS 2B; DFNA2B
Parent terms: is a autosomal dominant nonsyndromic deafness
